Organism: Mus musculus
Source: Gene Ontology annotations
Aspect: biological process
Evidence codes: IMP mutant phenotype; ISO sequence orthology

Genes annotated directly (4):
- Etv5 (ets variant 5): involved in, ISO
- Ing2 (inhibitor of growth family, member 2): involved in, IMP PMID:21124965
- Zbtb16 (zinc finger and BTB domain containing 16): acts upstream of or within, IMP PMID:15156142; IMP PMID:15156143
- Stra8 (stimulated by retinoic acid gene 8): involved in, IMP PMID:25902548

GO term: male germ-line stem cell asymmetric division
The self-renewing division of a germline stem cell in the male gonad, to produce a daughter stem cell and a daughter germ cell, which will divide to form the male gametes.
Identifier: GO:0048133
Synonyms: male germ-line stem cell renewal
Parent terms: is a germline stem cell asymmetric division; part of spermatogenesis
